Organism: Arabidopsis thaliana
Source: Gene Ontology annotations
Aspect: biological process
Evidence codes: IBA biological aspect of ancestor

Genes annotated directly (1):
- RSY3 (Adenine nucleotide alpha hydrolases-like superfamily protein): involved in, IBA

GO term: tRNA wobble base lysidine biosynthesis
The process in which the carbonyl of cytosine at position 34 of a tRNA is post-transcriptionally replaced by lysine.
Identifier: GO:0002136
Parent terms: is a tRNA wobble cytosine modification
